GO term: CMG complex
Species: Caenorhabditis elegans
Database: Gene Ontology annotations
Description: A protein complex that contains the GINS complex, Cdc45p, and the heterohexameric MCM complex, and that is involved in unwinding DNA during replication.
Identifier: GO:0071162
Synonyms: unwindosome
Parent terms: is a DNA replication preinitiation complex; part of nuclear chromosome
Aspect: cellular component
Evidence codes: IBA biological aspect of ancestor; IEA electronic annotation

Genes annotated directly (2):
- psf-1 (putative DNA replication complex GINS protein PSF1): part of, IBA
- psf-2 (putative DNA replication complex GINS protein PSF2): part of, IEA
